Organism: Homo sapiens
Source: miEAA, NPInter mature

microRNAs (27):
hsa-miR-4300 hsa-miR-508-3p hsa-miR-1243 hsa-miR-613 hsa-miR-548c-3p hsa-miR-6838-5p hsa-miR-15b-3p hsa-miR-615-3p hsa-miR-424-3p hsa-miR-96-3p hsa-miR-30b-3p hsa-miR-548p hsa-miR-16-1-3p hsa-miR-1290 hsa-miR-1-3p hsa-miR-30c-1-3p hsa-miR-432-3p hsa-miR-920 hsa-miR-195-3p hsa-miR-206 hsa-miR-497-3p hsa-miR-1287-5p hsa-miR-1271-5p hsa-miR-15a-3p hsa-miR-4260
hsa-miR-668-3p hsa-miR-4254

microRNA set: MT1G
